# PMC9483809-mmc7.xlsx-Sheet1-T2D Up

Organism: Homo sapiens
Source: Enrichr library Rummagene signatures
Set type: gene sets mined from supplementary tables of open-access papers
Resource: https://rummagene.com/

Labelled up (203):
EIF5AL1, RPL26, SSH2, IRF1, DEDD2, RNASEH1, SERTAD1, ABHD17A, CRY1, ISG20L2, RRAGD, UPP1, DNAJB9, EIF3H, EGLN2, ERICH1, NFX1, RELB, FEM1C, POPDC3, XPC, EMC9, EEF2, RPA3, AKIRIN1,
MAEA, RSBN1L, RHEB, CUL1, RBM12B, TBL1XR1, ZFAND2A, MCUR1, ANAPC10, ELF3, H2AX, CSNK1E, EIF3F, CAMSAP1, DNAJB2, ZBTB20, R3HCC1, RSL24D1, IFT54, RHOQ, STRN3, HNRNPD, USP16, DHDDS, BBLN,
RPL23, FLYWCH1, NKAP, FAM229A, RPS7, EGFL7, OSER1, SYF2, USP3, RBM11, SRSF7, SH3RF1, CREBZF, HS1BP3, STAT3, ZNF428, CHORDC1, KIAA1217, TAF1D, ATF4, ARID4B, ELOVL1, HERPUD1, ZNF277, INHBA,
ARPC5L, FOXK2, DUSP8, PNISR, H2AC8, SPART, ZMYND8, CCDC174, CTBS, PHF1, BTG1, NPC1, ZBTB38, NONO, RAB11FIP1, TMEM115, CAMLG, MAFF, ZNF706, TJP2, IRAK1, STX3, DMXL1, U2AF1, TRAK1,
CLDN4, MBP, TRIM52, EIF3D, RPL17, MRPS31, TPTEP2-CSNK1E, DEF8, ZNF281, TSPAN33, RBFOX2, CIRSR, PLPP5, SPAG9, KIAA1143, ARID5A, PSMD11, SNRPA1, MTRFR, TCP1, JOSD1, RAP2B, TRIR, PSMD7, TMEM70,
RSRP1, CDKN2AIP, N4BP2L1, NFE2L2, RPL26L1, TIMM44, ILF2, HNRNPF, EIF4A2, INO80E, SNX19, ATG13, CDK13, SFSWAP, GADD45A, NOL8, TRMO, ZNF267, TBL2, RBCK1, NFKBIZ, SYPL1, HPS4, DDIT3, TULP3,
JUND, NOAZFP, SHB, ATXN1, UBE2D2, SAR1A, IKZF4, JUN, IER2, EIF5A, MIA3, KDSR, SBNO2, LARP6, H2AC4, MRPL9, BRD1, UROD, PKN1, DXO, AOPEP, ZNF791, ZFHX3, GADD45B, CCNK,
ITPKC, NAA38, NDUFA7, AZI2, WHAMM, FNBP4, UBE2Q1, ATF3, KMT2A, NUBP2, MPHOSPH8, SDHAF1, IGBP1, PDCD7, DEXI, OPTN, EHF, NEURL3, STK16, INPP1, PAFAH1B1, PDRG1, MFF, IGBP1C, KIF1A,
PLEKHM1, TXNIP, DNAJA2

Study: PMC9483809
